Organism: Mus musculus
Source: miEAA, NPInter mature

microRNAs (9):
mmu-miR-103-3p mmu-miR-107-3p mmu-miR-326-3p mmu-miR-328-3p mmu-miR-330-5p mmu-miR-542-3p mmu-miR-615-3p mmu-miR-6342 mmu-miR-6395

microRNA set: Wasl
